Organism: Homo sapiens
Source: DISEASES (Jensen lab), knowledge channel; confidence from 1 to 5

Genes annotated directly (1):
- SPG11 (SPG11 vesicle trafficking associated, spatacsin): confidence 5, MedlinePlus

Term: hereditary spastic paraplegia 11
A hereditary spastic paraplegia that has material basis in mutation in the SPG11 gene on chromosome 15q21.
Identifier: DOID:0110764
Synonyms: autosomal recessive spastic paraplegia 11; autosomal recessive spastic paraplegia complicated with thin corpus callosum; autosomal recessive spastic paraplegia type 11; autosomal recessive spastic paraplegia with mental impairment and thin corpus callosum; Hsp-Tcc; Nakamura-Osame syndrome
Parent terms: is a autosomal recessive disease; is a intellectual disability; is a syndrome; is a hereditary spastic paraplegia; is a Agenesis of Corpus Callosum
